Organism: Homo sapiens
Source: Harmonizome dataset Pathway Commons Protein-Protein Interactions
Set type: interacting protein
Association: protein-protein associations from low-throughput or high-throughput protein-protein interaction data
Measurement: association by data aggregation

Genes (134):
FN1, CTSD, LDB3, PALB2, PRSS3, CLCA2, PLA2G4F, ST13, GSN, PDZD2, ITGA2, CACNA1I, HPX, NPHS1, NLRC4, KCNMA1, APOC3, PF4V1, SCAF1, SH3BP5, LAT, EXOC6, APOC2, APOE, KLK3,
TTR, KRT10, CHKB, SPATA31A7, KRT5, CABLES1, GRAP2, TTN, KRT14, SERPING1, F2, APOA2, HBA2, DMD, PHC3, RNF115, PCDH1, CROT, OR2T6, IGDCC4, GARIN5B, GCN1, F7, CTSB, CSTB,
TIAM1, GABBR1, AMPD3, CFD, PPBP, ITIH1, CFB, SLC25A13, ATM, SGO2, PCED1B, SLA2, PDE4B, CEP44, ETF1, SLC1A5, ZNF292, KRT9, PEG3, GJC2, DGKG, KRT16, HP, ZNF232, TSC22D1,
RANBP2, TTPAL, OBSL1, CFH, GFAP, KRT13, OR3A2, DDB1, SLC9A8, ATXN1, CTSS, CNOT1, MYLK3, IGKC, KRT1, RYR2, SPAST, MYL4, SACS, TLN2, RLF, RESF1, KRT6B, NCOA3, CAMTA1,
JARID2, C4A, DERL1, DICER1, FGA, AHSG, THRAP3, APOA1, ADRA1B, SCN5A, APOA4, PRSS3P2, KRT6A, ITGB5, PDZRN4, QTRT2, PLAG1, RANBP3, DCD, CDCP1, KIAA0232, APOC1, OR8D2, AGA, SORBS3,
AP4E1, IGHG1, SETX, MIA2, CDC45, ALB, TRAPPC11, CRB1, AP1M1

Gene list: CST3
cystatin C. The cystatin superfamily encompasses proteins that contain multiple cystatin-like sequences. Some of the members are active cysteine protease inhibitors, while others have lost or perhaps never acquired this inhibitory activity. There are three inhibitory families in the superfamily, including the type 1 cystatins (stefins), type 2 cystatins and the kininogens. The type 2 cystatin proteins are a class of cysteine proteinase inhibitors found in a variety of human fluids and secretions, where they appear to provide protective functions. The cystatin locus on chromosome 20 contains the majority of the type 2 cystatin genes and pseudogenes. This gene is located in the cystatin locus and encodes the most abundant extracellular inhibitor of cysteine proteases, which is found in high concentrations in biological fluids and is expressed in virtually all organs of the body. A mutation in this gene has been associated with amyloid angiopathy. Expression of this protein in vascular wall smooth muscle cells is severely reduced in both atherosclerotic and aneurysmal aortic lesions, establishing its role in vascular disease. In addition, this protein has been shown to have an antimicrobial function, inhibiting the replication of herpes simplex virus. Alternative splicing results in multiple transcript variants encoding a single protein. [provided by RefSeq, Nov 2014] (NCBI Entrez Gene Database, 1471)
Link: http://www.ncbi.nlm.nih.gov/gene/1471
